negative regulation of nitric oxide biosynthetic process (GO:0045019)
Homo sapiens, miEAA, GO Annotations mature

microRNAs (4):
hsa-miR-212-3p, hsa-miR-132-3p, hsa-miR-92a-3p, hsa-miR-199a-5p
